Organism: Caenorhabditis elegans
Source: WormEnrichr library GO Biological Process GeneRIF Predicted zscore
Set type: genes predicted for the term from their co-expression with genes already linked to it

Genes (200):
aat-3, abhd-5.2, acbp-6, aexr-1, agt-1, alh-10, alkb-7, B0361.9, B0454.5, bbs-4, bbs-5, bbs-8, C13A10.1, C14A11.2, C14A6.10, C25G4.2, C33H5.13, C34F11.8, C35B1.4, C35D10.17, C37A5.3, cam-1, cank-26, CC8.2, ceh-45,
ces-1, cgef-1, che-2, chil-24, cnc-2, cnc-4, cnc-7, cnc-8, coel-1, comt-3, ctl-1, daf-19, daf-4, dct-14, dct-7, dct-8, ddx-35, dhps-1, duxl-1, dyf-3, dylt-2, egl-38, F08D12.3, F09E10.1, F14H12.3,
F15B9.10, F15E6.3, F15E6.4, F32D1.3, F35H10.5, F38B7.10, F43G6.8, F49E8.6, F53E10.1, F53F10.1, F55B11.4, F56D6.8, F56D6.9, F59A7.5, F59B2.9, fbxc-45, frpr-14, ftn-1, gcy-19, glr-8, gst-24, gtf-2H4, gtnt-50, H06I04.6, H10D18.1,
H12I13.6, hpo-38, hrg-10, ifta-2, ins-11, ins-28, ins-29, irg-3, islo-1, jac-1, K04F10.1, K06B9.6, K07E8.6, K11D2.1, K11H12.1, kel-1, lev-10, lin-28, M04G7.1, M199.9, magi-1, mcp-1, mdt-11, mig-1, mks-2,
mml-1, mnk-1, mtl-2, mtm-3, mtq-2, mul-1, nadk-1, nadk-2, nas-9, nft-1, nhr-105, nhr-182, nhr-183, nhr-20, nhr-208, nhr-228, nhr-238, nhr-274, nhr-58, nhr-62, nhr-93, nhx-1, nipi-4, nlp-2, nlp-27,
nlp-28, nlp-34, nssp-36, nssp-4, nurf-1, osgn-1, pck-1, pnc-1, pqn-42, ptp-1, pus-1, pvf-1, R02D5.10, ret-1, rga-9, rhy-1, rps-25, set-18, sgcb-1, sid-2, spex-3, sra-14, srlf-3, srp-1, stn-2,
sut-1, syg-1, T27F6.7, tag-209, tmem-120, toe-4, twk-10, twk-42, ulp-3, unc-14, unc-24, unc-44, unc-53, vps-20, W02D9.6, W04H10.5, W08A12.2, W10C8.4, wdr-23, xbx-1, Y102A11A.9, Y110A2AL.3, Y110A2AL.9, Y116A8C.10, Y34D9A.8,
Y37D8A.19, Y38F2AL.6, Y41E3.6, Y42H9AR.5, Y43F8C.3, Y47G6A.32, Y48G1A.7, Y49F6B.9, Y50D4A.4, Y53G8AM.8, Y54E5A.8, Y54G2A.7, Y57G11C.22, Y59C2A.3, Y61A9LA.1, Y71F9B.2, Y71G12B.31, ZC13.1, ZC373.2, zchc-1A, zig-7, zig-8, ZK632.12, ZK813.5, zoo-1

Gene list: cysteine biosynthetic process from serine (GO:0006535)
